Organism: Sus scrofa
Source: Gene Ontology annotations
Aspect: molecular function
Evidence codes: IBA biological aspect of ancestor; IEA electronic annotation

Genes annotated directly (2):
- SLC13A5 (solute carrier family 13 member 5): enables, IBA
- SLC13A2 (solute carrier family 13 member 2): enables, IBA; IEA

Further genes annotated to more specific terms (5):
- SLC1A1 (solute carrier family 1 member 1)
- SLC1A2 (solute carrier family 1 member 2)
- SLC1A3 (solute carrier family 1 member 3)
- SLC1A6 (solute carrier family 1 member 6)
- SLC1A7 (solute carrier family 1 member 7)

GO term: sodium:dicarboxylate symporter activity
Enables the transfer of a solute or solutes from one side of a membrane to the other according to the reaction: dicarboxylate(out) + Na+(out) = dicarboxylate(in) + Na+(in).
Identifier: GO:0017153
Parent terms: is a dicarboxylic acid transmembrane transporter activity; is a organic acid:sodium symporter activity
Child terms with annotated genes: glutamate:sodium symporter activity (5)
